Organism: Homo sapiens
Source: Harmonizome dataset NURSA Protein-Protein Interactions
Set type: interacting protein
Association: protein-protein associations by co-occurrence of proteins in complexes recovered using IP-MS
Measurement: protein complex by immuno-precipitation followed by mass spectrometry

Genes (7):
- CTBP1 (C-terminal binding protein 1)
- ZEB1 (zinc finger E-box binding homeobox 1)
- USF3 (upstream transcription factor family member 3)
- EXOC8 (exocyst complex component 8)
- THEMIS (thymocyte selection associated)
- LTBP2 (latent transforming growth factor beta binding protein 2)
- PGAM5 (PGAM family member 5, mitochondrial serine/threonine protein phosphatase)

Gene list: CTBP2
C-terminal binding protein 2. This gene produces alternative transcripts encoding two distinct proteins. One protein is a transcriptional repressor, while the other isoform is a major component of specialized synapses known as synaptic ribbons. Both proteins contain a NAD+ binding domain similar to NAD+-dependent 2-hydroxyacid dehydrogenases. A portion of the 3' untranslated region was used to map this gene to chromosome 21q21.3; however, it was noted that similar loci elsewhere in the genome are likely. Blast analysis shows that this gene is present on chromosome 10. Several transcript variants encoding two different isoforms have been found for this gene. [provided by RefSeq, Feb 2014] (NCBI Entrez Gene Database, 1488)
Link: http://www.ncbi.nlm.nih.gov/gene/1488
